Organism: Homo sapiens
Source: miEAA, miRWalk GO mature

microRNAs (64):
- hsa-let-7a-5p
- hsa-let-7b-5p
- hsa-let-7c-5p
- hsa-let-7g-5p
- hsa-miR-1-3p
- hsa-miR-100-5p
- hsa-miR-106a-5p
- hsa-miR-106b-5p
- hsa-miR-122-5p
- hsa-miR-124-3p
- hsa-miR-125b-5p
- hsa-miR-126-3p
- hsa-miR-130b-3p
- hsa-miR-130b-5p
- hsa-miR-132-3p
- hsa-miR-138-5p
- hsa-miR-140-5p
- hsa-miR-141-3p
- hsa-miR-143-3p
- hsa-miR-145-5p
- hsa-miR-148b-3p
- hsa-miR-149-3p
- hsa-miR-149-5p
- hsa-miR-155-5p
- hsa-miR-17-5p
- hsa-miR-181a-5p
- hsa-miR-181c-5p
- hsa-miR-181d-5p
- hsa-miR-185-5p
- hsa-miR-18a-3p
- hsa-miR-192-5p
- hsa-miR-193b-3p
- hsa-miR-194-5p
- hsa-miR-200a-3p
- hsa-miR-204-5p
- hsa-miR-20a-3p
- hsa-miR-20a-5p
- hsa-miR-21-5p
- hsa-miR-212-3p
- hsa-miR-215-5p
- hsa-miR-217-5p
- hsa-miR-23b-3p
- hsa-miR-24-3p
- hsa-miR-26a-5p
- hsa-miR-26b-5p
- hsa-miR-27b-5p
- hsa-miR-302a-3p
- hsa-miR-302b-3p
- hsa-miR-302c-3p
- hsa-miR-302d-3p
- hsa-miR-30a-5p
- hsa-miR-331-3p
- hsa-miR-335-5p
- hsa-miR-375-3p
- hsa-miR-451a
- hsa-miR-503-5p
- hsa-miR-615-3p
- hsa-miR-622
- hsa-miR-675-5p
- hsa-miR-877-3p
- hsa-miR-93-5p
- hsa-miR-96-5p
- hsa-miR-98-5p
- hsa-miR-99a-5p

microRNA set: GO0051146 striated muscle cell differentiation
